Acidocalcisome
Homo sapiens, Enrichr library Jensen COMPARTMENTS

Set type: proteins located in a subcellular compartment
Resource: http://compartments.jensenlab.org/

Genes (43):
- ACP2 (acid phosphatase 2, lysosomal)
- ADAR (adenosine deaminase RNA specific)
- ARL1 (ARF like GTPase 1)
- ARSA (arylsulfatase A)
- ATP11A (ATPase phospholipid transporting 11A)
- ATP12A (ATPase H+/K+ transporting non-gastric alpha2 subunit)
- ATP4A (ATPase H+/K+ transporting subunit alpha)
- B4GALNT2 (beta-1,4-N-acetyl-galactosaminyltransferase 2 (SID blood group))
- C5AR1 (complement C5a receptor 1)
- CD33 (CD33 molecule)
- CMA1 (chymase 1)
- COL18A1 (collagen type XVIII alpha 1 chain)
- CPB2 (carboxypeptidase B2)
- FDPS (farnesyl diphosphate synthase)
- GDF5 (growth differentiation factor 5)
- GJA8 (gap junction protein alpha 8)
- GRIP1 (glutamate receptor interacting protein 1)
- GUSB (glucuronidase beta)
- HSPB3 (heat shock protein family B (small) member 3)
- HTR7 (5-hydroxytryptamine receptor 7)
- IDH1 (isocitrate dehydrogenase (NADP(+)) 1)
- IDH2 (isocitrate dehydrogenase (NADP(+)) 2)
- IL3RA (interleukin 3 receptor subunit alpha)
- ITGB7 (integrin subunit beta 7)
- KIT (KIT proto-oncogene, receptor tyrosine kinase)
- KITLG (KIT ligand)
- MCU (mitochondrial calcium uniporter)
- MEPE (matrix extracellular phosphoglycoprotein)
- MGAM (maltase-glucoamylase)
- MYCBP2 (MYC binding protein 2)
- OXA1L (OXA1L mitochondrial inner membrane insertase)
- PINC
- PLK3 (polo like kinase 3)
- PPA1 (inorganic pyrophosphatase 1)
- PPP3R1 (protein phosphatase 3 regulatory subunit B, alpha)
- RAB32 (RAB32, member RAS oncogene family)
- SUMF1 (sulfatase modifying factor 1)
- SYT10 (synaptotagmin 10)
- TENM3 (teneurin transmembrane protein 3)
- TFPI (tissue factor pathway inhibitor)
- TOX (thymocyte selection associated high mobility group box)
- UBR4 (ubiquitin protein ligase E3 component n-recognin 4)
- XK (X-linked Kx blood group antigen, Kell and VPS13A binding protein)
